Factor: SP140 (SP140 nuclear body protein) (part 5 of 6)
Species: Homo sapiens
Database: GTRD 20.06
Method: at least one ChIP-seq meta-cluster of the factor in the promoter, -1000 to +100 bp from the transcription start site

Bound genes, continued:
C5orf22, DVL2, GPR85, TRAPPC4, PTPRB, BBOF1, IGKV6D-41, AC008734.2, ATP6V1E2, POLL, ENSG00000228953, HTR7, SLC35A4, TMEM106C, LOC101929566, EI24P1, SUOX, AC090753.1, CWC22, PREX2, FAM174A-DT, EP300-AS1, MBP, PSMD7, ENSG00000280168,
SNORD10, ENSG00000278945, AKIRIN2, CDS1, KRT15, PIK3R4, ATMIN, ENSG00000122043, POLR2B, INO80E, ZNF696, LCP1, ENSG00000227742, ENSG00000254732, ENSG00000230641, LOC124904582, EFNA2, PRRG3, CREB5, PCDHA11, ENSG00000251151, TBC1D9, ENSG00000280440, GTF2A2, ENSG00000204434,
ENSG00000282718, TGFB1I1, FNDC1-AS1, JUP, OTUD5, ENSG00000236519, ADGRL1, AF106564.1, ENSG00000272546, FBXO25, ENSG00000269859, LOC100288073, NAPSA, PITPNM2, MIR8089, IFI27L1, INTS5, ENSG00000250293, NPM2, GSC2, ZNF439, GSPT1, RUFY1, ENSG00000279410, CHCHD1,
ENSG00000269388, TPD52L1, AC009154.2, BX284668.6, SYDE1, ENSG00000234102, C9, ENSG00000253633, CYP4F3, PLK3, HECW1, ARSK, KMT2B, SPATA41, ENSG00000227491, PINLYP, LOC317727, PIK3R5, KDM4B, FGFR3, GCNT1, RPL7L1, PDZRN3, RBFOX2, NR4A1,
DTWD2, RPS29, PKDREJ, PRAC1, UPF1, RASAL3, PHYH, FBXO44, ENSG00000241318, PPP6C, CTXN1, HAGHL, CEP170, CNTNAP4, AC073862.1, HSF2BP, DUSP22, ENTREP2, RPL19, EML6, ADAM9, ENSG00000273800, FBXO17, SAXO2, KCTD19,
SH2D6, ZSWIM7, LDHA, GSG1L2, ENSG00000268723, PREX1, MAP3K14, APOE, SLC25A26, JAM3, APOA4, HACL1, KIF3A, GCSIR, ENSG00000279071, ENSG00000232805, SNHG5, CLASRP, POR, VTCN1, ENSG00000278667, AZIN2, LMNA, GMNC, SPACA6,
MIR379, PCGF5, ZDHHC1P1, AC245187.2, SHOC2, ATPSCKMT, ANO1, TNS2-AS1, CRTC2, WWOX, LOC119746555, KCNT2, ENSG00000249421, GLTC1, PRDM16, GMPSP1, LINC01606, FIP1L1, SMARCA1, AL583852.1, VPS39, AL450267.1, LANCL2, TAF7, ENSG00000183688,
SLC25A42, MARVELD1, NAB1, PPP1R16B, WDR27, STK31, CNTD1, SEC31A, AC092574.2, ENSG00000267312, C1QBP, TAF12, MRPL49, PKNOX1, CD82, TUBA1C, PECR, ENSG00000254027, KRT8P19, AC006450.1, PIK3R3, AC145207.1, AC019254.1, SPAST, ENSG00000268173,
ENSG00000115239, TMEM72, OLFML1, ENSG00000182351, RSRC1, C2orf48, SVOP, CGNL1, PGAP4, AC023389.1, LINC02377, PRPF18, LRRC63, SPNS3, PRDM12, KNSTRN, SNORD58A, LOC100128906, MAGI3, DPP10-AS1, HMGA2, AGTRAP, ENSG00000218363, LMNB2, CELF4,
MEGF11, LTBP4, XPO4, PHF5A, FYB2, CCDC179, YWHAH, LOC101929297, PARP15, TNFRSF11A, TRIDDENT, USF3, ZNF345, ENSG00000272145, ENSG00000276375, ATP6V1B2, ENSG00000276105, MYDGF, RALBP1P1, C17orf75, LRRC72, DLG2, CEP164P1, KCNN4, GFPT2,
CISH, CDC42BPG, TAX1BP1, ADAT1, LHX2-AS1, ENSG00000255875, HNF4G, IGHD6-13, AC114781.2, GRN, TICAM2, SYTL1, CTIF, GPX1, GAPVD1, LRRK2, RBAK-RBAKDN, RNF43, ITGAE, INTS6L-AS1, HYDIN, PPP3R2, SLC2A9, GRM6, WIF1,
RNF216-IT1, AC007878.1, CYP2J2, UBXN11, ENSG00000255234, ZNF177, PRR11, ENSG00000247699, AKT3, SEC14L1, ENSG00000213120, SLC26A2, PLK2, PAFAH1B2P2, IP6K2, HIPK2, SLC25A24, FAM120A, TMEM60, RRP1, SETD4, AC095057.2, EDN1, ANXA2R-AS1, AC007493.2,
ENSG00000238132, FBXO34-AS1, AC009495.3, ENSG00000224097, AATF, RNF31, RPL26L1-AS1, AC007193.2, CKLF-CMTM1, LINC00506, TWIST1, ANXA2R, TIMP2, PHYHIP, LINC00301, PARD6G-AS1, L3MBTL1, AC131235.3, PIN1, LRP5, TPST2, RIIAD1, SLFN11, AC103952.1, GINS1,
THOC5, ENSG00000229840, DHCR7, NKPD1, LINC02722, MMP7, TTR, RBP2, AC009088.2, BAIAP2L2, INTS9, RBM14, SLC1A2, AP3B2, ZNF850-DT, LOC105369329, ARHGAP40, SPATS1, ENSG00000269469, ENSG00000223495, LCMT1, FNTA, MRS2, LINC00208, LINC02762,
BBS2, RAPGEF3, ZNF18, AC090630.1, KRT18P39, CPSF4L, MYL9, GTF2H1, STX18, CHN1, GGT5, ENSG00000231643, YWHAB, R3HDM2-DT, MAP3K15, WT1-AS, AL121820.2, ENSG00000278942, FLYWCH1, MT4, ARHGEF7-AS2, SOX2-OT, AC015660.3, CCDC121, CCDC24,
ENSG00000233723, PLCD3, PRCD, BOLA2P2, PRKN, RBFADN, THAP1, SH3BP5-AS1, CD72, TAF1D, GSC, ENSG00000213160, CCDC43, EPB41L4B, GRID2, ENSG00000234402, SLC25A31, LOC105375303, TC2N, SDCBP, SEC14L5, TP53, ESRRG, DRC11, ENSG00000282413,
SYT1, CDHR1, AC005828.5, ARHGAP24, TMEM220-AS1, ENSG00000233684, SAMD12, EXT1, CCL22, ENSG00000254502, ENSG00000273167, SPIDR, DRC9, ENSG00000235489, C20orf144, MRPL15, ENSG00000204894, SPATA17, KIF18B, EMC8, ATP6V0D1, MEST, ENSG00000280149, HAT1, ERICH6-AS1,
G3BP2, SNORD4A, MIR3678, ENSG00000233328, TIMM50, CALU, FSCN3, IK, ENSG00000213783, CKB, ENSG00000163156, ZFAND2B, IKZF1, FIZ1, AP001046.1, SMIM45, PCDHB1-AS1, TTC23, AC069213.1, SMCR8, LBX1-AS1, LINC01322, DHFR2, TRPM2, ENSG00000169253,
TLCD4-RWDD3, CAPN1, SEC24B-AS1, PSMA2, ZMYND11, TAFA2, UBE2Q1, LINC01090, ENSG00000213076, ENSG00000229785, BMPR1B, ENSG00000275468, AC020910.5, HP1BP3, AKAP9, ENSG00000204529, GPATCH1, SIGLEC16, CDC42EP5, TNFRSF13B, ENSG00000247735, SZT2, RPL14, MTERF4, TUSC3,
ENSG00000255642, ENSG00000244560, ZNF736, PTPRZ1, NGFR, MAP4K5, FBXO8, TSPAN11, ENSG00000228721, SLC28A2, EBF3, ENSG00000232486, ENSG00000250377, HMGCS1, RAD51C, ENSG00000226191, TSSC4, CCDC127, TSSK2, TNP1, NOX5, CNOT4, KCTD21-AS1, STMND1, ENSG00000218073,
BTBD19, ANAPC16, RTF2, TSSK3, PIK3R5-DT, MIR323A, ENSG00000265451, HUS1, CADM1, CACNG2, TPD52L3, MON1B, MATN3, ZFAND3-DT, CENPW, AC074044.1, ENSG00000240063, RPL19P19, LOC124904701, ELMOD2, GPRASP2, METTL25, EIPR1, FMNL1, MCM4,
ANXA6, PDIA5, ENSG00000232380, ITGA2B, ENSG00000233073, LINC00471, ENSG00000259585, COPS8-DT, AP2M1, ENSG00000259641, SERPINA1, AC127521.1, MRPS7, SLC26A11, COX5B, SLCO2B1, SH3RF2, MIR152, TSPAN32, NDRG1, SLC35E3, TRAM1L1, FAM13A, CR2, ENSG00000283563,
FARSA-AS1, DEDD2, NMU, GABBR2, LY6S-AS1, DHRS12, ALPP, LINC01864, ENSG00000246250, LINC01816, ENSG00000256825, UAP1, ENSG00000226330, UBL7, PITPNB, TRAF3, MTIF2, ENSG00000224816, ITGBL1, VSX1, TMEM9, CXCL1, LOC124903372, MAP9, TTC39C,
CYTH1, ENSG00000232200, ADARB1, ENSG00000260082, KLC3, FARS2-AS1, ENSG00000254680, MTA3, SUFU, APP, AC009560.1, ZNF16, TXNRD3, ENSG00000241095, RAI14, ASB18, GANC, CCDC47, CCNC, CCDC63, ENSG00000250329, AL355102.5, TMPRSS5, GTF2F2, PRX,
CHGB, ENSG00000278736, PTGR3, TMEM130, ZNF12, CSP2, ENSG00000249149, NUDCD2, MCRIP1, ENSG00000228624, KRTAP10-1, RN7SKP281, GARIN2, METTL22, TRBJ1-2, TMEM200A, MIR4659A, PSMD4, ZNF827, ENSG00000260240, RPS8P7, SPATA7, DENND6A-DT, ACBD5, ATF3,
MPP1, ENSG00000236617, HTR4, SPECC1, PLEC, ABCC12, IGFBP7-AS1, PLXNB1, SLC2A4RG, ENSG00000234279, ENSG00000254100, STX18-AS1, AP003096.1, ENSG00000258648, SNU13, PCSK1N, EPSTI1, SLC18B1, AC090510.2, EEF1B2, ENSG00000267648, ENSG00000225446, CLDN12, SNAP91, TMEM216,
ENSG00000236099, ENSG00000268595, RBM12B, WDFY3, SNORA17B, SPATA6, KRT80, ENSG00000251108, NIPSNAP3B, CBX5, ALDH1A3, ZXDC, SUGP1, ARL2, ASL, XYLB, SREBF1, TTLL9, TMEM120A, R3HDM4, ZNF257, AGBL2, LINC02685, ENSG00000282940, HMGN1P5,
PTPRG-AS1, ENSG00000277553, AOC4P, UBB, WDR89, PGBD1, RABEP1, ENAH, ENSG00000224400, MED25, ENSG00000236894, SCUBE1, ENSG00000228252, SAMD3, IZUMO1, LRRC24, KIAA0825, ENSG00000264443, ENSG00000226558, ENSG00000232229, ENSG00000278987, ATP2A3, RCC2, LINC03235, ENSG00000251131,
RNF220, STK24, LINC01503, EEF1AKMT1, RN7SL146P, DOCK3, GPM6A, NUP37, CTH, AL138831.1, SUGT1P3, RNU6-1297P, CIBAR1, ENSG00000242411, ENSG00000205488, RPL21P2, TSNAX-DISC1, TLDC2, ENSG00000274225, PAXIP1, SRPK3, CYREN, IRAK2, TUBB2BP1, CNDP2,
ENSG00000270799, KRT76, AC004854.2, TOR3A, DEFA6, FKBP1A, PHF2, GPR17, AC009487.1, CNGA3, CAGE1, NHERF1, SNORA26, AP001619.1, LOC101927572, LENG1, ENSG00000241661, AZU1, DLAT, MIR3646, NYAP1, ENSG00000224836, TRCG1P, ADAT3, MIR4487,
TAT-AS1, DEF6, XPOT, SQOR, ENSG00000237612, ZNF774, ENSG00000226243, PIP4P1, LRIG3, ENSG00000267142, NUP214, RNA5SP301, NRROS, ENSG00000224728, IFT25, ENSG00000270980, SLC17A3, YAF2, MLEC, AC005224.1, ZNF570, ENSG00000236107, MGST3, SLC16A12, ENSG00000268295,
RAD50, RIMOC1, MAN2A2, ENSG00000272057, SCN4A, OLFML2A, LINC00671, GLB1, IL1R2, GJB4, ENSG00000216687, H2BC2P, PITRM1, AL137009.1, AL031768.1, POFUT2, ARHGEF37, RSRC2, SNX19, VTI1A, KRCC1, SNORD58B, AQP5, ENSG00000280338, ENSG00000223586,
B3GNT4, ENSG00000279588, AC100791.1, CUEDC1, ENSG00000233028, ENSG00000226564, SNRPF-DT, HOXB5, PCDH7, STARD13, ENSG00000217783, IRX5, GJB6, BLVRA, MIR770, CT66, DYNLRB1, PAM, PAQR9, LOC100419668, ITIH4, ENSG00000223595, RAB6A, GON7, ZBTB7C,
LOC105373390, HSCB, CHUK, MMP16, NME9, SPTB, EPHA7, CDH24, ENSG00000271666, CYRIB, PSMC2P1, ID3, RTL8C, LINC01742, AC068724.1, AC084125.3, RNF14, ACTG1P12, ENSG00000204055, ENSG00000176700, MKLN1, AL512444.1, FST, LOC124903629, RARS2,
AC063944.3, CLOCK, AL162311.3, SREK1IP1, RAB27B, SYNE3, DENND6A, ENSG00000260877, MAP3K7, DGKQ, ENSG00000276784, MIR3928, TMEM97P1, ENSG00000233713, ENSG00000235316, NFE2L2, EPB41L3, ENSG00000229365, ENSG00000257252, TDRD9, CARS1-AS1, ZNF702P, ATP1A1-AS1, FGB, CMC4,
ENSG00000213673, ERAL1, ENSG00000225741, AL355810.1, DLGAP2-AS1, RPS4XP10, NCF4-AS1, TRA2A, RESF1, SLC41A3, SLC25A6P4, RPS20P33, LOC124904882, ARL3, VWDE, SPIRE2, GNPAT, CTRB1, PSD4, RNF217, ENSG00000145835, ENSG00000271559, MAPK8IP3, CDC20B, WDR83,
HRAS, NDUFV2P1, KRTAP12-3, AGGF1P6, ADAD2-AS1, ENSG00000183929, AK7, GPRASP1, SPON2, OTOG, AC012103.1, BDNF-AS, MRPL42, LOC100631243, TNNI3, SLC2A8, GANAB, CXXC5, DIXDC1, FRMD4B, CCDC82, LINC01089, CHRM4, ENSG00000250684, RBBP7,
SUN2, MEGF10, C12orf60, LOC112268176, CST9, SPART-AS1, H4C1, ZNF189, IL10RA, PHF7, SGIP1, RNY4P29, LIN52, ZDHHC9, LIN37, DNAJB14, MPST, ENSG00000244286, PLAAT4, KRT87P, INCA1, SPOP, DICER1, TTPAL, NEK1,
PDE4C, PITX1, PRND, GHRL, GBP4, ACCS, AL513320.1, PRPF39-DT, ENSG00000277524, BX470209.1, HDHD5-AS1, IL11RA, ZC3H18, MIR4306, TMEM109, CHD4, ZNF507, IGLL1, CROCC, ENSG00000232187, ENSG00000235785, ZFP62, TARBP2, MBOAT7, ENSG00000186448,
UBE2E3, IMP4, DRC12, EPCIP-AS1, FBXO38, SORD2P, LHX4, ATP6V1D, AC090398.1, LOC100419572, SLC7A6, ENSG00000248121, LOC105379109, ENSG00000232081, LINC01227, RPS2P18, FBP1, MYH16, ENSG00000276496, CENPM, AL137802.1, ZNF558, MIR4317, TRIM3, AC023794.5,
FERMT2, ENSG00000270591, ENSG00000249540, SDF2, MECOM, ENSG00000227513, ADAMTS7, EGLN3, MRFAP1, RAB27A, AC068790.9, SRP14-DT, ANP32A, GTSE1, SEMA6C, AL136526.1, LOC100419092, MEI1, PAQR5-DT, ZNF22-AS1, RFX2, YJU2B, TMEM14C, DOT1L-AS1, MAN2C1,
NDUFS3, RAB12, GP2, TRPS1, ZKSCAN8, CABLES1, AL353708.3, CSAD, SLC12A3, CEP44, SYK, FLII, AC016396.2, PLCH2, MIDN, DNAJC5, ZBED4, ENSG00000275915, STARD5, PLEKHA7, C3orf62, KCND1, MZT2A, ENSG00000279077, LINC01962,
ENSG00000224361, BUB3, LIAS, MDFI, PARPBP, HAS2-AS1, ENSG00000215483, LIMS2, PPP6R1, SURF6, AC002368.1, ENSG00000271299, SH3TC2, ENSG00000226942, SLC9A3P3, C2orf68, RNU6-1169P, ENSG00000223436, AK1, TPX2, RPL12P46, TREML1, ST13P15, ENSG00000230398, ENSG00000224337,
BAIAP3, PPP4R4, MAD2L1BP, AP1B1, AC136777.1, PARK7, AL137798.1, ENSG00000238110, ENSG00000237661, LIN28B, KATNIP, MMADHC, ENSG00000225014, AC092807.1, FOXA1, SLC9D1, KBTBD6, WDR24, NDUFC2-KCTD14, ENSG00000235534, ASPHD2, HOOK2, LDLRAD2, GPSM2, ENSG00000280138,
ENSG00000233455, AKAP8L, TMEM74B, DUSP29, FBXO43, CFAP161, UCP2, AL050403.2, PSME2P4, LINC02731, PRKCH, TNFRSF1B, AC093459.1, AC005779.1, QRICH2, TAF15, TECPR2, TMCO1, EPHA10, GAD2, AC113608.2, ENSG00000275540, AC006262.3, BICC1, CORT,
ENSG00000254286, AC025810.1, ATP13A1, PDE7B, GATA3-AS1, TMCO4, ENSG00000229766, MYO15A, REPS2, DCDC1, ENSG00000259115, BX072579.1, RAB3IL1, AC103809.1, LONP1, ENSG00000258376, GPS2P1, ENSG00000259983, CCNF, SACK1D, ZIC1, SOCS5P3, PYROXD2, ENSG00000228611, ENSG00000260483,
TMEM92, LITAFD, EDC4, ENSG00000278333, ZNF432, SYPL1, LOC124902964, WDR77, ZNF460, PCDHA8, SNORD24, SPHK2, AGTR1, AC026368.1, RXYLT1, AL139420.2, COL23A1, RAB1A, ZNF195, KCTD15, AC114956.3, SERTAD2, ATP5PB, RN7SL68P, RPL10L,
LOC124905119, ENSG00000250448, NOL3, LRRC28, NKX2-1, METTL5, CYS1, ENSG00000251279, LINC01235, ENSG00000239736, SRC, GSTO2, AC002456.1, SCGB2B2, IGF2, ADGB-DT, FUNDC1, PDE1B, FKBP10, ENSG00000279555, ENSG00000255730, FAM222A-AS1, ENSG00000213530, TPRKB, ENSG00000236172,
ENSG00000223006, MOGAT3, LOC100422398, CSGALNACT1, PSMG2, JMJD7-PLA2G4B, PPFIA1, FASTKD4, ZNF121, SCYL1, PHYHD1, PTGER4, SH3BP5L, NAGA, MIR346, GGA3, STK16, STIP1, TSPAN31, ENSG00000230104, GNB3, TBC1D22A, BHLHE23, AC106820.3, CCNO,
MRPL51, H1-6, KIF25, ENSG00000230289, ENSG00000275312, ROBO4, SLC9A3-OT1, CRYBG1, TLE5, PYGL, LINC01398, ENSG00000169075, ENSG00000262294, SNHG20, PAIP2, UBE2E2-DT, AC106028.2, NOS2, ZNF33B, MAP3K6, POLG, ACSM1, LTBP2, LIF, MIR7976,
ENSG00000198948, GSE1, CDK7, MLC1, LINC03052, SLC45A4, LOC100421116, ENSG00000253653, FAM240C, RAD1, AC006538.1, LOC105372558, VPS35L, SLC41A1, LINC00244, RAMP1, PSMD2P1, TATDN3, DHH-AS1, MEF2C, MAML3, ENSG00000227725, WDR49, BRAF, C4orf33,
ENSG00000278041, CLEC9A, GNAS-AS1, FYN, RCN2, WFDC12, TUBA8, KEL, ZNF227, AGBL5, LINC00467, NUCB1, NELL2, HOXA6, B3GALT9, DYNC2H1, TCP1P2, RYR3, SYNE1, MIR642A, ZWILCH, AC108102.1, FNTB, CHD3, CCT5,
ZNF215, GJD4-AS1, SMAP1, GRM8, RNA5SP152, CTAGE12P, ZSWIM2, CSMD3, PLXNB3, ENSG00000260565, SPIN2P1, NPPB, RPL32, NKAIN1, PXYLP1, GSR, RNF144A, AP5M1, TMEM174, REDIC1, EML3, PLSCR2, AVL9, ENSG00000279485, RNU2-63P,
ENSG00000267530, PLEKHM2, MLH3, HPSE, CAPZA1, SELENOI, BMI1, AC009505.1, DKK3, ABCB9, HABP2, AL049796.1, SPACA1, CCT2, RNU6-1099P, GNPTG, UBE2L5, AC130710.1, MIR3126, C3, HOOK3, JTB, DIO2, Vault-3, MELK,
EPM2AIP1, AL139254.1, OLFM2, KSR2, UBE3A, FAM43A, LINC02674, SSH1, MIR3193, ENSG00000235108, IRF8, BTBD3, C3P1, ENSG00000174678, TMEM143, RIOX2, MKNK1, VEZT, MIR3199-2, SOCS5P4, PRSS27, PSTPIP1, MIR595, TMEM271, SFRP1,
UBE2V1, AL049780.2, DPYS, NOL6, GALNT18-AS1, ETFRF1P1, MTMR10, BSCL2, C5orf58, AC245100.1, OVOS2P, HECW2, AP3M1, ENSG00000269304, BCL11A, IFT54, SNX10, RBSN, PPHLN1, RNF139-DT, DHRS4L2, DDX27, CSF1R, XKR9, RETREG2,
CLEC1A, NCSTN, MIR329-1, CACNA2D4, AC079790.1, RNU6-520P, SNX30, AC092117.1, TMT1B, ESS2, SLC35G1, ZNF2, KRT79, CAMK1D, GYG1, MRRF, ADAM29, MYO18B, ENSG00000247570, ID2-AS1, AC124067.1, ANGEL1, AC027801.1, ENSG00000269037, SEPTIN5,
F11R, CMC1, KLHL35, NPY2R, XRN1, PGLYRP4, BUD23, GCLC, ENSG00000271040, ZDHHC21, AL354811.1, EPB41L4A, RIOK1, NAB2, IQCN, BTBD7P2, MARCHF10-DT, DDOST, ENSG00000158169, HORMAD2-AS1, C1orf167, ZCCHC18, RPE, AMT, AL135924.2,
KCNG4, LDLRAP1, ARL4A, ENSG00000248283, ADGRL4, EDEM2, OSM, ENSG00000183239, AC008551.1, ASS1, TMEM258, ENSG00000261611, KRTAP9-10P, MRPS33, POLE4, CABP1, ENSG00000259409, IKBKB, DHX30, RPS12P31, NBEA, CSTPP1, CACHD1, PTCH1, KDELR1,
LOC100421259, RBM26, LZTFL1, ZNF790-AS1, ENSG00000248305, ENSG00000279021, NAV2, PABIR3, SLC6A4, MET, ENSG00000258734, C8orf48, ENSG00000237557, ENSG00000242062, HYPK, ADCY10P1, KRT85, ATP6V1B1, LRRC8E, NHERF2, SFR1, CFAP58, ENSG00000235113, PACSIN2, AC116025.2,
ACSS2, ENSG00000270427, MTND2P40, ENSG00000240761, NAA50P2, SIPA1L1-AS1, CIAO1, SLC7A11-AS1, AL022313.2, RNU6-1105P, SMAD3, ENSG00000279840, TMEM165, SHLD2, ENSG00000236615, SV2A, ENSG00000230695, MOGAT2, TLE7, MOCS2-DT, SMAD5, ADHFE1, RN7SL356P, ENSG00000263460, POLR2H,
PHYKPL, AC090970.2, MAEL, KIF17, KRTAP12-4, CMTR1, VGLL3, CERCAM, CCDC92B, RHCG, RPS2P23, FGF6, SNORD26, TMEM269, USP24, LINC02747, RNF25, ZDHHC22, TARS3, ENSG00000279010, RPL30, LOC105370921, MTF2, ENSG00000259192, FAM9B,
IVD, DNAJB3, GJA5, ENSG00000272135, IER2, CCL17, COA4, ITIH3, TFDP3, ENSG00000277968, SUGT1, ENSG00000283366, MIR4425, CARD11, ITPA, OTOF, LINC03057, SRSF9, GRB14, SLC38A8, VPS37A, STXBP2, ZFR2, CATSPERZ, HMGN1,
KAT8, WDR93, ENSG00000236779, HOXB6, AL117379.1, SNCAIP, ENSG00000256966, PCDHGC3, C3orf18, C12orf43, IGLVI-42, ENSG00000259788, ENSG00000271173, SPATA20, RNF139, AC136475.9, MAP3K3, ENSG00000244556, ABHD6, AL133396.2, ATP5PDP1, LRIG2, MRPL55, OTULIN, CHSY3,
ENSG00000176378, ENSG00000213785, CD247, SLC39A9, MIR4449, RNF213-AS1, C4orf46, ENSG00000251435, PDE4D, ENSG00000268864, ENSG00000278909, PAQR4, AC124067.2, BMP2K, GPX4, DNAH6, DHRS1, MYL2, ENSG00000259630, LINC02985, PIP4K2B, ENSG00000269118, ENSG00000232799, MTA1, SIGLEC17P,
CIMIP2B, CSPG4, PRDM10-DT, ATP2A2, ENSG00000257415, VPS4B, CFAP298, LPIN2, MBL1P, DERL3, CLEC20A, RSBN1L, C1orf226, AC015795.1, ZFP36L2, CDC6, ENSG00000278913, DPEP3, BCAT2, PCYOX1, CLUHP3, TRMT10B, ENSG00000278922, WDCP, LINC02069,
LTBP3, ZNF677, ZNF585B, ANP32B, CAMSAP2, IBTK, FAM110D, MIR584, ENSG00000214559, DDIT3, MAGED2, SHC2, Z69720.1, TTC41P, CMKLR1, HCAR1, DDHD1, NMUR2, ENSG00000267153, OSER1, ENSG00000215477, TBCB, PSMD5, OCIAD1, SIGLEC15,
MKX, AC091027.2, SNAPC5, TENM4, DENR, SPMIP5, WIPI1, TMED10, AC092171.4, NR2F1, OS9, ENSG00000283625, TRPM4, ENSG00000283233, AC018521.3, GPI, SNRPA1, MRAS, LINC00336, RPL7AP47, CFAP58-DT, PITX1-AS1, TMEM132D, ENSG00000272442, ENGASE,
MATN1-AS1, IBA57, CPLX3, AC121757.1, NFIB-AS1, PLA2G7, SPEF2, AC091045.1, LOC105372107, NUP62, MYL12A, AC007250.1, CTTN, SPART, TGM1, ENSG00000271163, ENSG00000224637, AL110504.1, CCNL1, TLCD1, ARHGAP35, KDM4A, KLC2, ZNF710, HK2,
ELAPOR1, CHD9, HDLBP, LOC105370489, VEGFA, CNRIP1, SLC29A4, ENSG00000220370, AC026992.1, LRRC34, DNAJB6, DHX15, WIPF3, LOC101929227, ATG4D, C2CD4A, CNOT7, METTL25B, TTC38, ZNF790, LINC00942, ENSG00000233830, LAS1L, HAUS8, NR1I2,
TRERF1, CEP170B, RAB20, UPK1B, AC109460.1, ARPC1A, DHX32, GDAP2, MAGOH-DT, SLITRK3, TOR1A, PEX2, PDCD1, COL6A4P1, AL357314.1, ENSG00000213438, IFITM1, RPL18, RAD23BP1, SLC39A13-AS1, MYEOV, ESYT2, FLVCR2, CDKL3, ITSN1,
GMPR2, IMMP1L, PEPD, CNTROB, SPOCK1, DHX57, MRPL24, CLK3, AL592494.2, MIA3, ENSG00000251666, ZNF721, ENSG00000224237, AL137024.1, ANKAR, TEN1-CDK3, DDX56, PTTG1, ENSG00000280211, ENSG00000244065, AC006116.9, C1orf167-AS1, VMA12, GSTCD, STC1,
ENSG00000139323, TSEN54, STARD7, TPRA1, CCDC157, ENSG00000249085, AC093159.1, EDARADD, BBS7-DT, AP003100.1, SPDYC, CERK, LIPT1, AP000769.2, SNORA16A, MGMT, WEE1, CYB561D1, RALYL, WFDC1, ENSG00000250080, ENSG00000259461, PGPEP1L, DHX37, ATP5MF-PTCD1,
S100B, CEP290, ILF2, VSTM1, SF3A1, PLPPR3, PRR27, ATOSB, ENSG00000226468, MYO1A, PNMA8A, TNNT1, MIR4274, EIF2A, MINDY4B, ULK4, EPHB4, LOC105376892, SP9, MYSM1, BSG, SUGT1P2, ENSG00000258017, PRKAR1B, FHL2,
CXorf38, MRPL9, ODC1, AC010320.3, FLT3LG, RNU6-605P, ENSG00000250316, DEDD, ENSG00000278572, SRRM4-AS1, TRIML2, SMARCD3, BIVM, TRAJ35, DGAT2, SLK, TAPBPL, AL133467.2, ZNF566, RERE, FKBP8, RPL31, RAB28, TK1, HMCN2,
MIR378D2HG, ENSG00000225387, MIR4663, MIIP, FBXO48, COG7, LYSMD4, SPDL1, SYT17, MIR93, SPAG8, ZNF799, IRF3, SMIM29, ENSG00000273398, SSR3, SOCS5P5, ARFGAP1, ENSG00000254706, MIR4787, NTRK2, HEIH, PLS1, DZIP1L, PLPPR2,
AC018866.1, TLE1-DT, ENSG00000250202, RAB37, DAP, COPZ1, SNRNP200, HIRA, FRZB, HNRNPKP3, OIP5-AS1, ENSG00000248717, NDUFS1, ENSG00000227842, MMEL1, ENSG00000241607, CDYL2, NFKBID, TSEN15, ADAP2, ENSG00000277602, STN1, ENSG00000244245, TSTD3, ATP6V0E2,
TAF11, ENTREP1, MBTPS1, ADGRV1, MRPS22, LSM5, BCAP31, MIR4265, SPRING1, DHX35, RNU1-31P, FABP3, ATP6V0E2-AS1, SKP1, KDM5A, MORC1, ENSG00000254616, TRUB1, PPIB, ENSG00000279220, TENT5C-DT, ENSG00000279641, TUBB4A, ENSG00000228125, ENSG00000270987,
ENSG00000205361, TIGD7, ENSG00000259171, AC006026.3, NEU3, ENSG00000197943, COX17, AC245519.1, LINC01396, ENSG00000219565, RPS4Y1P1, COG8, LINC02641, RAB8A, ENSG00000259923, AL133297.1, DTX3, LOC124906209, ZDHHC15, ENSG00000280032, ENSG00000250061, BCAT1, P3H3, AL390860.1, TMEM109-DT,
ENSG00000216775, MGAT4D, VRK1, UMODL1, CPNE1, ENSG00000213061, PON1, KCNQ5, CYP2U1, AL136376.1, ENSG00000213650, URGCP, SESTD1, KRT73, LRP10, CPB2-AS1, ENSG00000257668, MASTL, TENM2, SPEF1, ENSG00000224448, KIFAP3, LYSMD3, ZNF675, ELK4,
SKAP1, ABCC9, LINC03100, RBM47, NLGN1, AGMO, EWSR1, AL160006.1, ENSG00000180867, PSMD3, CLPSL2, AC022395.1, RIC8A, SLC66A3, ZNF689, LOC100996660, LOC441179, ZNRF3, PC, EML1, CAV1, PANK3P1, ENSG00000255193, AC021594.2, MYNN,
GIMAP7, CAMK2B, ENSG00000228037, ATP8B2, QTRT2, MBD3, SGK2, PRRC1, WSB2, RNU6-1175P, HPN, FANCM, AC087280.2, ENSG00000244153, AP4B1, RFT1, EBNA1BP2, GCC1, ARFGEF2, GGCTP1, FHIP1A, SLC45A1, SNTG1, AC011510.1, NFIC,
KCTD5, MED15, USP38, NUFIP1, PAQR3, AC093904.4, FPGT-TNNI3K, ENSG00000223653, EML2, DGCR2, SPRYD7, ENSG00000232794, SPRED1, NBN, LSM4, DNAI7, RORA-AS1, ENSG00000214812, RHOC, INPPL1, ENSG00000270781, ENSG00000224110, BRSK1, ENSG00000221891, ENSG00000258924,
AKAP2, ENSG00000267418, MIR635, ENSG00000124224, CCDC110, MCC, ENSG00000273571, AC009102.2, AC022613.2, EOLA2-DT, ADGRG4, INMT, RFX8, ENSG00000256292, ENSG00000247872, BAG2, RARRES2P5, LYSMD1, ESPN, LOC124906142, MRPL10, ENSG00000257818, KRT8P52, AC005225.3, NR1I3,
KCNJ8, PSMD12P1, AC067960.1, ENSG00000269800, TMEM164, FTH1P6, ARHGAP4, PEF1, ACAP3, ZNF211, BTBD16, TAMM41, LIG4, ZFP37, TUT4, ENSG00000236136, ENSG00000223935, AC106872.9, LAMTOR4, LINC01607, LOC105374989, NSMCE1-DT, PRKCQ, SNTG2, ACAT2,
USP7, TTC39A, GLP2R, TMEM167B-DT, NDUFC2, NUDT16L2P, FAM227B, H3C12, ENSG00000283143, AL109614.1, CDK6-AS1, SALL4P1, ZMAT4, ATCAY, DENND11, PDCD6, ENSG00000249669, AZI2, TSLIG1, LOC100289206, PAK4, ASXL3, NANOS3, HMGN4, CCDC6,
M1AP, BMF, ENSG00000251161, SNRPN, ZNF236, ADGRG6, STK36, UTF1, ENSG00000267642, ARL14EP, TACR2, ZZZ3, ZNF620, RPL9P16, ENSG00000216657, PER2, AURKBP1, MS4A13, PPP1R1AP1, ENSG00000234607, MIR4636, ENSG00000203709, ZNF814, SERPINE2, TMEM253,
TSPY25P, BCAR3, MAP4K4, ABCA15P, CXCL3, RNF181, ENSG00000279244, TSFM, RIC3, INO80B-WBP1, PGAM5, KLHL17, IGLV3-9, MIR6863, PGAM1P5, CCDC77, KCNG1, DNAJB11, AC119403.1, MRPS21P8, AC068993.2, ENSG00000278181, YTHDF1P1, ENSG00000229582, C7orf25,
SEC22C, ENSG00000266149, MAGEE1, DCP2, WDR25, RSPO2, ELMOD1, LOC105375781, ENSG00000280454, AC044873.1, EXTL3-AS1, CPAMD8, CHRNA5, LINC02863, NUP93-DT, PRR23B, DNAJB1, TIMM10B, PROSER1, SLC17A8, CD6, ARK2C, LARS2, BSX, ZDHHC18,
DLL3, ZNF385D, SPATA21, ENSG00000225344, ENSG00000258582, EXOC3L2, MIR6504, SEL1L3, MIR4300HG, IGSF21, TRIM44, ACACB, MIR1302-8, CHMP4A, ESYT3, ENSG00000232830, ZNF526, CATSPER2P2, WNT7B, RPL37A, HACE1, FERRY3, ENSG00000270614, MAP7D3, ENSG00000277766,
ENSG00000236080, TOM1L2, TMEM144, LRRC36, KCNK9, VPS9D1, AC007540.1, ADCY6, OGFRL1, LOC105379030, EHBP1, SPOCK3, FKBP9, LCN8, GIMAP8, ENSG00000228360, CLCN6, ORMDL1, USF2, SEC1P, P3R3URF, RFKP3, ZNF106, PDIA3, MIR140,
SFTA3, LINC00904, ENSG00000262879, ENSG00000239809, INTU, ENSG00000279852, ENSG00000263146, TMEM223, HPSE2, GSTO3P, AC012317.1, LINC02611, KBTBD3, SRGAP1, WDR7, ENSG00000272888, AGGF1P7, RGS7, SLC6A14, PARVG, SECISBP2L, RN7SL477P, TFAM, AK3P4, LRRC37A5P,
PROK1, MAPK6, GFRA4, LOC124900324, IFT172, RTN4R, SDHAF3, ICE1, AC013451.2, ENSG00000257433, ASAP3, ENSG00000272657, SNORD37, ENSG00000256073, CUL2, CGN, NSL1, AC008808.1, ENSG00000225690, LINC01824, TFCP2L1, PKD1L2, ZNF682, LINC00200, CMTM8,
NID2, SPRY2, ENSG00000255330, AC010336.6, ATP2C2, PRC1, RAD17, NDST1, SETDB1, CDAN1, PAPLN, EML5, C15orf40, FOXF2-DT, TRBD1, SLC46A3, PELO-AS1, SNX25, TMEM98, GTPBP2, ENSG00000235861, VAMP4, PTPRF, CORIN, LOC105375614,
LILRB5, G6PC3, ENSG00000259678, LGALSL, GYG2P1, CFAP52, SLC2A14, DNPEP, TUBG1, ENSG00000279619, TDRD12, RNU6-792P, ZNF343, ERG, ATP5MC1, ENSG00000233962, HCN3, LONP2, SLC38A3, MRPS18A, FBXO10, ENSG00000271180, AL928921.1, PDIK1L, TP53I3
